# methylprednisolone acetate

Organism: Homo sapiens
Source: Probes & Drugs

Targets (4):
- AR (androgen receptor): biochemical pActivity 5.49
- F2 (coagulation factor II, thrombin): biochemical pActivity 4.92
- NR3C1 (nuclear receptor subfamily 3 group C member 1): agonist; drug target
- PGR (progesterone receptor): biochemical pActivity 5.52
